# glyoxylate reductase (NADPH) activity

Organism: Escherichia coli K-12
Source: Gene Ontology annotations
Aspect: molecular function
Evidence codes: IBA biological aspect of ancestor; IDA direct assay; IEA electronic annotation

Catalysis of the reaction: glycolate + NADP+ = glyoxylate + NADPH + H+.

Genes annotated directly (2):
- ghrA (glyoxylate/hydroxypyruvate reductase A): enables, IDA PMID:11237876; IEA; IBA
- ghrB (glyoxylate reductase): enables, IDA PMID:11237876; IEA; IBA

Identifier: GO:0030267
Parent terms: is a glyoxylate reductase activity
